# tRNA-4-demethylwyosine synthase activity

Organism: Aspergillus nidulans FGSC A4
Source: Gene Ontology annotations
Aspect: molecular function
Evidence codes: IEA electronic annotation

Catalysis of the reaction: pyruvate + S-adenosyl-L-methionine + N1-methylguanine37 in tRNAPhe = L-methionine + 5'-deoxyadenosine + carbon dioxide + H2O + 4-demethylwyosine37 in tRNAPhe.

Genes annotated directly (1):
- ANIA_00502 (flavodoxin and radical SAM domain protein): enables, IEA

Identifier: GO:0102521
Parent terms: is a oxo-acid-lyase activity; is a catalytic activity, acting on a tRNA
